Organism: Homo sapiens
Source: Harmonizome dataset Pathway Commons Protein-Protein Interactions
Set type: interacting protein
Association: protein-protein associations from low-throughput or high-throughput protein-protein interaction data
Measurement: association by data aggregation

Genes (1124):
AAR2, AARS1, ABCF1, ABI1, ABR, ACACA, ACADVL, ACAP1, ACAP2, ACBD5, ACLY, ACOT13, ACP1, ACSF2, ACSL3, ACSL5, ACTB, ACTBL2, ACTN4, ACTR3, ADAP1, ADD1, ADD3, ADRB2, ADRM1,
AFDN, AGK, AGPS, AGTR1, AHNAK, AIMP1, AIMP2, AIP, AKR1C1, AKT1, ALDH1B1, ALDOA, ALYREF, ANAPC7, ANKFY1, ANP32B, ANXA1, ANXA2, ANXA6, ANXA9, AP1B1, AP1S1, AP2A1, AP2A2, AP2B1,
AP2M1, AP3B1, AP3D1, AP3M1, AP3S1, AP3S2, APEX1, APOBEC3C, APP, APPL2, ARAF, ARAP2, ARAP3, ARCN1, ARF1, ARF3, ARF4, ARF5, ARFGEF1, ARFGEF2, ARFIP2, ARFRP1, ARHGAP1, ARHGAP17, ARHGAP18,
ARHGAP8, ARHGEF1, ARHGEF10L, ARHGEF2, ARHGEF26, ARL1, ARL15, ARL2, ARL5A, ARL6IP1, ARL8B, ARPC3, ARPC4, ARRB1, ARRB2, ASAP1, ASAP2, ASAP3, ATG3, ATP1A1, ATP5F1A, ATP5F1B, ATP5F1C, ATP6V0C, ATP6V1A,
ATP6V1B2, ATP6V1C1, ATP6V1C2, ATP6V1D, ATP6V1E1, ATP6V1H, ATR, B3GAT3, BAG2, BAG6, BAIAP2, BCAP31, BIN1, BLOC1S1, BLOC1S2, BLOC1S4, BMP2K, BNIP1, BROX, BTF3, BZW1, BZW2, C1QBP, CAB39, CACYBP,
CALM1, CALR, CAND1, CAP1, CAPN1, CAPZA1, CAPZB, CASK, CBX3, CCDC47, CCT2, CCT4, CCT5, CD9, CDC23, CDC42, CDC42BPB, CDC42BPG, CDC42SE2, CDH1, CDIPT, CDK1, CDK11A, CDK5, CELF2,
CFL1, CHEK1, CHMP2A, CHMP4B, CHMP6, CHP1, CHRM3, CIB1, CISD2, CKAP5, CLASP2, CLCN7, CLIC1, CLIC2, CLIC5, CLN5, CLNS1A, CLPB, CLTA, CLTB, CLTC, CNN2, CNOT1, CNOT9, COG3,
COG4, COG5, COMT, COPA, COPB1, COPB2, COPE, COPS4, COPZ1, CORO1B, CORO1C, CPE, CPLX1, CPNE1, CPSF6, CPSF7, CPT1A, CS, CSE1L, CSNK1D, CSNK2A1, CSNK2A2, CSNK2B, CTNNB1, CTNND1,
CTSA, CUL3, CUX1, CYFIP1, CYTH1, CYTH2, CYTH3, DAB2, DCPH1, DCTN1, DCTN2, DDOST, DDX1, DDX18, DDX19B, DDX47, DDX5, DDX6, DGKQ, DHPS, DHX15, DHX30, DHX9, DIAPH1, DIMT1,
DLD, DNAAF5, DNAJB1, DNM1L, DNM2, DOCK1, DOCK5, DOP1B, DRG1, DSTN, DTNBP1, DTYMK, DUSP23, DUSP3, DYNC1H1, DYNC1I2, DYNC1LI1, DYNC1LI2, DYNLL1, DYNLRB1, ECPAS, ECSIT, EEF1B2, EEF1E1, EEF2,
EFNA1, EFTUD2, EGF, EGFR, EHD1, EHD4, EIF2S3, EIF3B, EIF3E, EIF3F, EIF3G, EIF3I, EIF3K, EIF4A1, EIF4G1, EIF4H, EIF5, EIF5B, EIF6, ELAVL1, ELMO3, EMC1, EMG1, ENO1, EPB41,
EPB41L2, EPB41L5, EPCAM, EPHA2, EPHB2, EPN1, EPPK1, EPS15, ERAP1, ERBB3, ERBIN, ERGIC1, ERGIC2, ERLIN2, ESR1, ESYT1, ESYT2, ETHE1, EXOC1, EXOC2, EXOC3, EXOC4, EXOC5, EXOC6, EXOC7,
EXOC8, EXPH5, EZR, FANCI, FAR2, FARSB, FASN, FAU, FBXO8, FDFT1, FEN1, FERMT1, FERMT3, FGD3, FGD4, FIG4, FLII, FLNA, FLNB, FLOT1, FLOT2, FN1, FNBP1L, FNTA, FSCN1,
FUS, G3BP1, G6PD, GAB1, GAB2, GADD45GIP1, GALC, GALE, GANAB, GAPDH, GAPVD1, GAR1, GART, GBA1, GBF1, GCLM, GCN1, GDI2, GGA1, GGA2, GGA3, GIT1, GLRX3, GLS, GLUD1,
GM2A, GMPS, GNA11, GNA14, GNA15, GNAI3, GNAQ, GNB1, GNG2, GNPAT, GOLGA7, GOLIM4, GOLPH3, GOLPH3L, GOLT1B, GOPC, GOSR1, GOSR2, GOT2, GPRC5A, GRAP2, GRB2, GRTP1, GSK3B, GSPT1,
GSTK1, GSTO1, GTF2I, GTPBP1, GTPBP4, GULP1, H1-5, H2AC1, H2AZ2, H2BC11, H2BC12L, HADHA, HADHB, HAUS1, HAUS3, HAX1, HDAC1, HDLBP, HGF, HGS, HIP1, HIP1R, HLA-A, HLA-B, HLA-H,
HMGA1, HMGB1, HMGB2, HNRNPDL, HNRNPF, HNRNPH2, HNRNPK, HNRNPM, HOOK1, HOOK2, HRAS, HSD17B4, HSDL2, HSPA1B, HSPA4L, HSPA5, HSPG2, HTT, HYOU1, IDI1, IGF2BP3, IGF2R, IKBKG, IL2, IL2RA,
IL2RB, IL2RG, ILF3, ILK, IMMT, IMPDH2, INSR, IPCEF1, IPO11, IPO4, IPO5, IQGAP1, IQSEC1, IRF9, IRS1, IST1, ITGA1, ITGA10, ITGA11, ITGA2, ITGA2B, ITGA3, ITGA4, ITGA5, ITGA6,
ITGA7, ITGA8, ITGA9, ITGAV, ITGB1, ITGB3, ITGB4, ITPK1, ITSN1, JAK1, JAK3, KALRN, KANK2, KARS1, KHDRBS1, KHSRP, KIDINS220, KIF11, KIF13B, KIF23, KIF5B, KLC1, KLC2, KLC4, KNTC1,
KPNA2, KPNB1, KRAS, KRT1, KRT10, KRT18, KRT2, KRT31, KRT5, LAMP1, LAMP2, LAMTOR3, LANCL1, LASP1, LAT, LBR, LCK, LCP1, LCP2, LDHA, LDHB, LEMD3, LGALS1, LGALS3, LGALS4,
LHCGR, LIN7C, LLGL2, LRBA, LRPPRC, LRRC59, LSG1, LSM12, LYN, MACF1, MAD2L1, MAP1S, MAP2K2, MAP2K3, MAP2K4, MAP4, MAPK1, MAPK13, MAPK14, MAPK3, MAPK8, MAPKAPK2, MAPRE1, MARCKSL1, MAT2A,
MCM2, MCM3, MCM6, MDH2, MDN1, MEPCE, MET, MICALL1, MOB1B, MON2, MOSPD2, MPP1, MRPL13, MRPS23, MRPS28, MRPS34, MRPS6, MRTO4, MSH2, MSN, MTHFD1, MTOR, MVB12A, MVP, MX1,
MYH10, MYH14, MYH9, MYL12B, MYL4, MYL6, MYO18A, MYO1E, MYO6, MYOF, NAA15, NAAA, NACA, NAGLU, NAPA, NAPG, NARS1, NASP, NAT10, NCAPG, NCBP1, NCK1, NCK2, NCLN, NCSTN,
NDUFA2, NDUFA5, NDUFA9, NDUFS3, NDUFV2, NECAP2, NEDD1, NEK6, NEK9, NEU1, NF1, NF2, NHERF1, NHERF2, NHP2, NIBAN2, NIPSNAP1, NIPSNAP2, NKIRAS2, NME1, NOP58, NPEPPS, NPM1, NRAS, NRF1,
NSDHL, NSF, NTPCR, NUCLEOLIN, NUDC, NUDT4, NUP155, NUP205, NUP210, NUP93, OAT, OLA1, OSBP, OSBPL11, OSBPL3, OSBPL8, OXSR1, PA2G4, PABPC4, PACSIN2, PAFAH1B2, PAICS, PALS1, PCBP3, PCNA,
PCTP, PCYOX1, PDAP1, PDCD10, PDCD4, PDCD5, PDGFB, PDGFRB, PDHB, PDIA6, PDLIM5, PDS5A, PDS5B, PDZD8, PELP1, PFDN2, PFKL, PFKP, PGAM1, PGAM5, PGD, PGK1, PHB1, PHGDH, PHLDA2,
PHLDA3, PHLDB1, PI4KA, PICALM, PICK1, PIGS, PIK3CA, PIK3CB, PIK3CG, PIK3R1, PIK3R4, PIK3R6, PIP5K1A, PIP5K1B, PIP5K1C, PITPNA, PITPNB, PITPNM1, PKM, PKN2, PLA2G4A, PLD1, PLD2, PLEK2, PLEKHA1,
PLEKHF2, PLIN3, PLLP, PLS1, PMF1, POLD1, POLR1C, POLR2C, POTEE, PPID, PPM1B, PPP1CA, PPP2CA, PPP2R1A, PPP2R1B, PPP2R2A, PPT1, PRDX3, PRDX6, PRKAA1, PRKAB1, PRKAG1, PRKAR2A, PRKCB, PRKDC,
PRMT1, PRMT5, PRPF19, PRPF4, PRPS2, PSAP, PSD, PSD4, PSEN1, PSMA2, PSMA5, PSMA6, PSMB1, PSMB2, PSMB3, PSMB5, PSMC6, PSMD11, PSMD13, PSMD8, PSMG1, PSMG2, PTEN, PTGES2, PTGES3,
PTK2, PTK2B, PTP4A1, PTPN1, PTPN11, PTPN6, PTPN9, PUF60, PXN, QARS, QKI, QTRT1, RAB10, RAB11A, RAB11B, RAB11FIP3, RAB11FIP4, RAB11FIP5, RAB13, RAB18, RAB1A, RAB1B, RAB20, RAB21, RAB25,
RAB2A, RAB35, RAB3GAP2, RAB43, RAB5A, RAB5B, RAB5C, RAB6A, RAB7A, RAB8A, RAB9A, RABGAP1, RABL2A, RABL6, RAC1, RAC2, RACGAP1, RAE1, RALA, RALB, RALY, RAN, RANBP1, RANGAP1, RAP1A,
RAP1B, RAP1GDS1, RAP2B, RB1, RBBP4, RBM12, RBX1, RCC1, RCC2, REPS1, RGS10, RHEB, RHOA, RHOB, RHOC, RHOF, RHOG, RHOT1, RHOT2, RIC8A, RIN1, RINT1, RMND1, RNH1, ROCK1,
RPA1, RPA2, RPL10A, RPL12, RPL13A, RPL14, RPL15, RPL21, RPL23A, RPL24, RPL27A, RPL28, RPL29, RPL31, RPL35, RPL36, RPL4, RPL5, RPL6, RPL7, RPL8, RPLP2, RPN1, RPN2, RPS10,
RPS15, RPS16, RPS23, RPS24, RPS25, RPS26, RPS29, RPS6KA1, RPS6KA3, RPS6KA4, RPS6KA5, RPS7, RRAS, RRAS2, RSU1, RTCA, RTCB, RTRAF, RUFY1, RUVBL1, RUVBL2, SACM1L, SAR1A, SARNP, SCAMP1,
SCAMP2, SCAMP3, SCAMP4, SCARB2, SCCPDH, SCFD2, SCP2, SCRIB, SCYL1, SDF4, SEC11A, SEC13, SEC22B, SEC23B, SEC24C, SEC31A, SEC61A1, SEC61B, SEC61G, SEL1L, SELENBP1, SEPTIN10, SEPTIN11, SEPTIN2, SEPTIN7,
SEPTIN8, SEPTIN9, SERBP1, SET, SF1, SF3A1, SF3A3, SF3B1, SFT2D2, SFXN1, SGK3, SGPL1, SH2D3A, SH3BP1, SH3GL2, SH3GLB1, SH3GLB2, SHC1, SHD, SIGMAR1, SIPA1, SKP1, SLC25A1, SLC25A24, SLC25A3,
SLC25A5, SLC2A4, SLC30A9, SLC3A2, SMAD2, SMAD4, SMAP2, SMARCC1, SMC1A, SMC2, SMC3, SMC4, SMCHD1, SNAP23, SNAP29, SNAPIN, SND1, SNF8, SNRNP70, SNRPA, SNRPA1, SNRPB, SNRPD3, SNRPE, SNTB2,
SNU13, SNX1, SNX12, SNX13, SNX14, SNX15, SNX17, SNX2, SNX27, SNX3, SNX4, SNX5, SNX6, SNX7, SNX8, SNX9, SOD2, SOS1, SPAG9, SPC25, SPTAN1, SPTBN1, SQOR, SRC, SRI,
SRP14, SRP54, SRP72, SRP9, SRPK1, SRPRB, SRSF1, SRSF3, SRSF9, SSB, SSBP1, SSR4, SSRP1, ST13, STAM, STARD10, STARD7, STAT1, STAT3, STAT5A, STAT5B, STAT6, STAU1, STEAP3, STIP1,
STK38, STK39, STOM, STOML2, STON2, STX12, STX17, STX18, STX3, STX4, STX5, STX7, STXBP2, STXBP3, STXBP5, SUB1, SUPT5H, SYK, SYNCRIP, SYNJ2BP, TAGLN2, TALDO1, TAOK1, TAOK3, TAP1,
TAP2, TARDBP, TARS1, TBC1D1, TBC1D10B, TBC1D15, TBC1D17, TBC1D4, TBC1D9B, TELO2, TFAM, TFRC, TGFBRAP1, TGM2, TJP2, TK1, TKT, TLN1, TM9SF1, TMED1, TMEM109, TMEM33, TMOD2, TMOD3, TNFAIP8,
TNK1, TPD52, TPD52L2, TPM3, TPR, TRAP1, TRAPPC3, TRAPPC4, TRAPPC5, TRIM23, TRIM28, TRMT112, TSC1, TSG101, TSHR, TSPAN8, TTC19, TTC39B, TTC9C, TTI1, TTLL12, TUBB4B, TUBB6, TUBGCP2, TXLNA,
U2AF1, UBC, UBE2D3, UBE2L3, UBE2M, UBE2N, UCK2, UNC93B1, UQCRC2, URGCP, USE1, USO1, USP15, USP39, USP6, USP9X, VAC14, VAMP3, VAPA, VAPB, VASP, VAV1, VCL, VCP, VHL,
VPS11, VPS16, VPS18, VPS25, VPS26A, VPS28, VPS29, VPS33A, VPS33B, VPS35, VPS36, VPS37B, VPS39, VPS45, VPS51, VPS52, VRK1, VSNL1, VTA1, WASH2P, WASHC4, WASHC5, WDFY1, WDFY3, WLS,
XPO1, XPO4, XPO5, XPO7, XPOT, XRCC5, XRCC6, YARS1, YBX1, YES1, YIF1A, YKT6, YTHDF2, YWHAB, YWHAE, YWHAG, YWHAH, YWHAQ, YWHAZ, ZC3H15, ZFPL1, ZW10, ZWILCH, ZYX

Gene set: ARF6
ADP-ribosylation factor 6. This gene encodes a member of the human ARF gene family, which is part of the RAS superfamily. The ARF genes encode small guanine nucleotide-binding proteins that stimulate the ADP-ribosyltransferase activity of cholera toxin and play a role in vesicular trafficking and as activators of phospholipase D. The product of this gene is localized to the plasma membrane, and regulates vesicular trafficking, remodelling of membrane lipids, and signaling pathways that lead to actin remodeling. A pseudogene of this gene is located on chromosome 7. [provided by RefSeq, Jul 2008] (NCBI Entrez Gene Database, 382)
Link: http://www.ncbi.nlm.nih.gov/gene/382
